# PD021155

Organism: Homo sapiens
Source: Probes & Drugs

Targets (4):
- MTOR (mechanistic target of rapamycin kinase): biochemical pActivity 6.71
- PIK3C3 (phosphatidylinositol 3-kinase catalytic subunit type 3): biochemical pActivity 9.3
- PIK3CA (phosphatidylinositol-4,5-bisphosphate 3-kinase catalytic subunit alpha): biochemical pActivity 8.57
- PIK3CG (phosphatidylinositol-4,5-bisphosphate 3-kinase catalytic subunit gamma): covalent; biochemical pActivity 9.3
